Set: response to carbon dioxide (GO:0010037)
Species: Drosophila melanogaster
Database: FlyEnrichr library GO Biological Process 2018
Set type: genes annotated to a Gene Ontology biological process

Genes (50):
- Galphaq (G protein alpha subunit q)
- Gr39a (Gustatory receptor 39a)
- Gr59a (Gustatory receptor 59a)
- Gr36a (Gustatory receptor 36a)
- Gr98a (Gustatory receptor 98a)
- Gr98c (Gustatory receptor 98c)
- Gr57a (Gustatory receptor 57a)
- Gr10b (Gustatory receptor 10b)
- Gr22e (Gustatory receptor 22e)
- Gr93b (Gustatory receptor 93b)
- Gr66a (Gustatory receptor 66a)
- Gr22b (Gustatory receptor 22b)
- Gr94a (Gustatory receptor 94a)
- Gr68a (Gustatory receptor 68a)
- Gr36c (Gustatory receptor 36c)
- Gr93c (Gustatory receptor 93c)
- Gr59c (Gustatory receptor 59c)
- Gr22d (Gustatory receptor 22d)
- Gr92a (Gustatory receptor 92a)
- Gr59d (Gustatory receptor 59d)
- Ggamma30A (G protein gamma subunit 30A)
- Gr43a (Gustatory receptor 43a)
- Gr98b (Gustatory receptor 98b)
- Gr21a (Gustatory receptor 21a)
- Gr59f (Gustatory receptor 59f)
- Gr98d (Gustatory receptor 98d)
- Gr10a (Gustatory receptor 10a)
- Gr58a (Gustatory receptor 58a)
- Gr8a (Gustatory receptor 8a)
- Gr22a (Gustatory receptor 22a)
- Gr22f (Gustatory receptor 22f)
- Gr59b (Gustatory receptor 59b)
- Gr93d (Gustatory receptor 93d)
- Gr22c (Gustatory receptor 22c)
- Gr97a (Gustatory receptor 97a)
- Gr39b (Gustatory receptor 39b)
- Gr23a (Gustatory receptor 23a)
- Gr58b (Gustatory receptor 58b)
- Gr28b (Gustatory receptor 28b)
- Gr63a (Gustatory receptor 63a)
- Gr33a (Gustatory receptor 33a)
- Gr47b (Gustatory receptor 47b)
- Gr93a (Gustatory receptor 93a)
- Gr2a (Gustatory receptor 2a)
- Gr36b (Gustatory receptor 36b)
- Gr32a (Gustatory receptor 32a)
- Gr59e (Gustatory receptor 59e)
- Gr9a (Gustatory receptor 9a)
- Gr28a (Gustatory receptor 28a)
- Gr77a (Gustatory receptor 77a)
